Gene list: SNU-1077
Species: Homo sapiens
Database: Enrichr library DepMap WG CRISPR Screens Broad CellLines 2019
Set type: genes whose CRISPR knockout reduces the fitness of a cancer cell line
Resource: https://depmap.org/

Genes (346):
ABCG1, ABHD17A, ACAD9, ACTR5, ADNP, AHCYL1, AMY2A, ANKRD11, AP3B1, APC, APOC1, ARF1, ARHGEF7, ARPC2, ASF1A, ASF1B, ASPM, ATP5F1A, ATP5PB, ATP5PF, ATP5PO, B3GNT3, BET1, BLTP2, BORCS8,
BRAT1, BRD2, C19orf25, CA11, CAND1, CAPNS1, CAPS, CARS2, CCDC106, CCDC137, CCNE1, CDH2, CDK12, CDV3, CEACAM16, CEACAM6, CELF1, CHTF18, CKS1B, CLEC4G, CLK2, CLPP, CLPS, CLPTM1, CLPX,
CLUH, CNP, COA5, COG6, COG7, COPS9, COQ7, COX10, COX18, COXFA4, CPAMD8, CPAP, CRX, CTBP2, CTXN1, CUL7, CYB5R4, CYP4F11, DDA1, DDX28, DDX39B, DERL2, DIDO1, DMKN, DMRTA2,
DNAJB6, DNAJC30, DNMT1, DOCK6, DPH1, DPPA2, DPPA5, DROSHA, DSCC1, ECSIT, EFR3A, EGLN2, ELMO2, EPC2, ESPN, FBN3, FDX2, FFAR2, FIS1, FLT3LG, FTCD, FUBP1, GAB2, GATC, GGT1,
GOLGA6L10, GOLGA6L6, GPATCH1, GPATCH3, GPI, GSTM4, GTF2F1, GTF2H2, H1-4, HCRTR1, HK2, HNF1B, HNRNPA2B1, HNRNPD, HS6ST1, HSD11B1L, HSD3B1, IDH3A, IGFLR1, IGLON5, IGSF3, ILK, INO80B, IPPK, IRS2,
ITGAV, ITGB3, KCNA10, KCTD10, KIF18B, KIF2C, KLK5, KMT2B, KMT2D, KRT17, KRTAP10-9, KRTAP19-3, KRTDAP, KXD1, LAMTOR1, LENG1, LIN54, LSM10, LSM14A, LST1, MAEA, MAG, MAP2K7, MBD3L2, MED25,
MED31, MEX3A, MGAT1, MICOS13, MINDY2, MRM2, MRPL1, MRPL24, MRPL37, MRPL46, MRPL47, MRPL51, MRPS28, MRPS30, MSRB1, MTRNR2L1, MYCBP, MYRF, MZF1, NAGLU, NBPF15, NDUFA10, NDUFA13, NDUFA3, NDUFA5,
NDUFA9, NDUFAF1, NDUFAF4, NDUFB2, NDUFB3, NDUFB7, NDUFB9, NDUFC1, NDUFC2, NDUFS1, NDUFS8, NFATC2IP, NLRP13, NSD1, NSRP1, NTF4, NUFIP1, NUP50, NXT1, ODAD1, OPA1, OR1E2, OR2A1, OR2A25, OR2A4,
OR4N2, OXA1L, PAGR1, PAK2, PARD3, PARD6B, PAX8, PDCL, PDS5A, PDSS1, PEF1, PEX1, PGPEP1, PHIP, PIK3R2, PIP5K1A, PITX2, PLIN3, POLE3, POLE4, POLQ, PPIP5K2, PPP6R3, PRKCI, PRODH2,
PRX, PSG8, PSMF1, PTP4A2, RAC3, RAD1, RBM33, RBM4, RBM4B, RBX1, REXO2, RFC1, RHEB, RIF1, RMND1, RMND5A, RNASEH2A, RNF123, RPL13A, RPP25L, RPUSD3, RPUSD4, RRAGA, RTN2, SACK1E,
SAMD4B, SAP130, SDF2L1, SDHAF1, SERF2, SETD5, SLC25A25, SLC2A1, SLC35G6, SLC39A10, SLC44A2, SLC44A3, SLC4A5, SLMAP, SMAGP, SMARCA4, SMARCA5, SMIM7, SNAP29, SNRPA, SNRPB2, SOCS3, SOX10, SP2, SPTSSA,
ST20, SUDS3, SULT2B1, SYT5, TAF12, TAF3, TEAD3, TEKT2, TEX101, TFPT, TIMMDC1, TM2D2, TMCO6, TMED10, TMEM143, TMEM165, TMEM190, TNPO1, TNS3, TPM4, TPTE2, TRIM71, TRIP13, TRIR, TRNP1,
TSC22D2, TUBB4A, TWF1, UBE2Q2P16, UBE2S, UBE3D, UPK1A, UQCC2, USE1, VCPIP1, VDAC1, VPS72, VTA1, WDR83, WDR83OS, WDR88, WDTC1, WRN, WWTR1, XRCC1, YJEFN3, YME1L1, YPEL1, YWHAZ, ZFR,
ZNF100, ZNF133, ZNF155, ZNF24, ZNF283, ZNF33B, ZNF383, ZNF506, ZNF511, ZNF577, ZNF579, ZNF593, ZNF606, ZNF638, ZNF658, ZNF69, ZNF74, ZNF780B, ZNF793, ZNHIT1, ZZZ3
